microRNA set: biological process
Organism: Mus musculus
Source: miEAA, miRPathDB GO Biological process mature

microRNAs (21):
mmu-miR-100-3p, mmu-miR-463-3p, mmu-miR-5122, mmu-miR-466o-5p, mmu-miR-1894-3p, mmu-miR-151-5p, mmu-miR-1960, mmu-miR-713, mmu-miR-1a-3p, mmu-miR-1191b-3p, mmu-miR-700-3p, mmu-miR-9768-3p, mmu-miR-206-3p, mmu-miR-466b-5p, mmu-miR-369-5p, mmu-miR-378b, mmu-miR-133b-3p, mmu-miR-186-5p, mmu-miR-7085-3p, mmu-miR-151-3p, mmu-miR-466c-5p
